microRNA set: 29079676
Species: Mus musculus
Database: miEAA, miRBase Pubmed precursor

microRNAs (40):
- mmu-mir-122b
- mmu-mir-12202
- mmu-mir-12191
- mmu-mir-12204
- mmu-mir-12178
- mmu-mir-12182
- mmu-mir-12205
- mmu-mir-1970b
- mmu-mir-12186
- mmu-mir-12200
- mmu-mir-3083b
- mmu-mir-9b-1
- mmu-mir-12203
- mmu-mir-3473h
- mmu-mir-12188
- mmu-mir-9b-3
- mmu-mir-12187
- mmu-mir-12184
- mmu-mir-12198
- mmu-mir-12201
- mmu-mir-12192
- mmu-mir-9b-2
- mmu-mir-12181
- mmu-mir-1970c
- mmu-mir-124b
- mmu-mir-12197
- mmu-mir-12190
- mmu-mir-12183
- mmu-mir-12196
- mmu-mir-12199
- mmu-mir-12179
- mmu-mir-12180
- mmu-mir-12185
- mmu-mir-12206
- mmu-mir-12189
- mmu-mir-203b
- mmu-mir-12194
- mmu-mir-12193
- mmu-mir-12195
- mmu-mir-5104b
